Organism: Homo sapiens
Source: ChEA3 tissue library, all tissues
Content: genes co-expressed with the factor in samples of this tissue

Co-expressed genes (300):
TTL CFAP251 ARHGEF10 RP11-329N22.2 FEM1A COG8 FZD5 VDAC1P8 GCM1 ZNF493 ARK2C DPPA4 IBA57 RP5-928E24.4 AC008686.1 ATF6 NUBPL FANCD2 NOVA2 CSF2RA CTD-2062F14.2 SRGAP1 PLAG1 MAS1 RP11-354K4.1
FKBP9P1 PPARG VSIG10 RP11-484L7.1 NTNG1 FLCN TRIM71 NR6A1 ZNF578 RP11-24B13.2 TXN2 MFN1 ZFP42 MSI1 FIS1 LIN28A DNMT3A RNF122 DHX33 CICP27 DNAJB5P1 TERF1 SYT12 L1TD1 CRIPTO
CPEB1 USP44 DNMT3B PHC1 SLC4A1 AC004386.4 SLC7A3 VRTN RP11-154D6.2 SALL2 AASS SCRG1 HTATSF1P1 SINHCAF ABHD12B RP11-358L22.2 C13orf42 FZD7 SLC16A1 PIGM PRDM14 SEPHS1 NANOG RP11-628J14.1 PAFAH1B2
OSBPL6 LIN28B ZNF121 LPAR3 AC091493.1 POLR3G CNMD UGP2 RPS6P21 RBPMS2 SLC60A2P1 ZSCAN10 ZIC2 HHLA1 BCAT1 SEMA6A CLDN6 EXOSC6 GSTO2 TRIML2 LRP12 HELLS PODXL PDZD7 MSH2
IGF2BP1 SLITRK2 B3GNT7 POU5F1 CYP2S1 ARID3B CD24 LRRN1 EEF1A1P31 SNRPN CRB1 APELA CECR2 SULT1A1 LYPD4 G3BP1 IL1RAPL1 FAM124A NABP1 MTA3 IGF2BP3 CRIPTO3 NASP ZNF732 RP11-240B13.2
XRCC5 LSM5 NLGN4X NPM1 PSIP1 HMGB3 PSAT1 TMTC3 LDHB SKIL GANC JADE1 GPC4 TMEM41B ANKRD18CP JARID2 IDH1 LRRC74B EIF4E NOG BAG4 RND2 RP11-334E6.2 RPS3AP46 PAICS
CLSPN VASH2 FOXB1 FOXD2 TET1 AARSD1 NANOGP8 LRRK1 MEMO1 GULP1 HMGN1P14 AK4 EPHA1 CCNG1 RGS16 WDHD1 BEND3 DCP2 TCF7L1 EMX2 PPAT FRAS1 GPR35 PARD6B ZIC5
ADAMTS19 TENT5B C18orf54 HNRNPA1 SLC39A10 MYH10 CNR2 GRPR CCNC ENAH FGFR1 RPL39L GDF11 CXADR TEAD2 SLC2A3 ZNF688 GAN RP11-324H7.1 CHST6 COA8 HSP90AB1 PTCHD1 ARSB NUDT15
GJC1 RCOR2 GPR176 LSM12 FLVCR1 ANOS1 SKIDA1 DR1 MGA TTC17 TRIM59 CBX2 SHISA2 SET SFRP1 NAA15 PIMREG NOCT TMEM97 MIS18A LOC102724560 PDHB LRAT RP11-277E18.2 ADH5
SCLY GINS1 DNAL1 GLDC NAE1 HNRNPA1P40 ZIC3 USP28 FBN3 MAD2L1 CTSV LARGE2 TGIF1 RHD ZNF826P ZNF462 SSB PSMB5 RP11-503N18.5 VRK3 ZNF286A SENP5 TRIM24 HES3 KRTAP5-4
YY1 IPO5 PAWR ZNF93 FOXH1 GPLD1 MIX23 RRAS2 NLN CSNK2A2 MFAP2 MARCKSL1P2 PHC1P1 KNOP1 EIF2S3 ATXN3 PTPN14 MAD2L2 DEPDC1B CLN8 QSER1 ACVR2B RASL11B RAN ZNF281
PRTG SMARCC1 CA14 BPNT1 ZNF649 RAB12 SUMO1 RRN3P3 TGIF2 DCAF13 NAP1L1 RRP15 ADNP OIP5 KPNA2 CTD-2521M24.4 MMS22L ESRP1 ZSCAN5A CCNB1 H2AZ1 PTBP2 CBX5 PFAS GMNN

Transcription factor: SALL4 (spalt like transcription factor 4)
